Organism: Saccharomyces cerevisiae S288C
Source: Alliance of Genome Resources disease annotations
Evidence codes: IEA electronic annotation

Associated genes (1):
- VMA2 (H(+)-transporting V1 sector ATPase subunit B): implicated via orthology, IEA based on Atp6v1b1 (Mmu)

Further genes annotated to more specific terms (9):
BDP1, CDC14, FKH1, KRS1, MXR2, SLM5, SSO1, VIP1, YPR003C

Disease: autosomal recessive nonsyndromic deafness
A nonsyndromic deafness characterized by an autosomal recessive inheritance mode.
Identifier: DOID:0050565
Synonyms: autosomal recessive deafness; AUTOSOMAL RECESSIVE NON-SYNDROMIC SENSORINEURAL DEAFNESS TYPE DFNB; NON-SYNDROMIC AUTOSOMAL RECESSIVE HEARING LOSS
Parent terms: is a nonsyndromic deafness; is a autosomal recessive disease; is a sensorineural hearing loss
Child terms with annotated genes: autosomal recessive nonsyndromic deafness 123 (1); autosomal recessive nonsyndromic deafness 32 (1); autosomal recessive nonsyndromic deafness 4 (2); autosomal recessive nonsyndromic deafness 74 (1); autosomal recessive nonsyndromic deafness 89 (1); autosomal recessive nonsyndromic deafness 112 (1); autosomal recessive nonsyndromic deafness 100 (1); autosomal recessive nonsyndromic deafness 94 (1)
